MP_ABNORMAL_STRIATUM_MORPHOLOGY
Mus musculus, MSigDB 2026.2.Mm, Mammalian Phenotype Ontology

any structural anomaly of a large cluster of dopaminergic nerve cells, consisting of the caudate nucleus and the putamen, that controls movement, balance, and walking

Exact source: MP:0004077

Members (82):
1600014C10Rik, Aqp4, Arl6, Arx, Bbs1, Bbs7, Bdnf, Bicd2, Casp6, Cbarp, Cd81, Cdk5r1, Cep55, Chmp1a, Clock, Ctnnb1, Dclk3, Dlg4, Dlgap3, Drd1, Dscam, Ebf1, Echs1, Foxc1, Foxg1,
Fuz, Fzd3, Gba1, Gpr6, Gprin3, Gsx2, Gt(ROSA)26Sor, Hdc, Hsf1, Htt, Ireb2, Jakmip1, Lhx8, Lig4, Llgl1, Lrrk2, Lynx1, Manba, Mkks, Ngf, Nr2f1, Nsmf, Park7, Pfn2, Phf8,
Pitx3, Plxnb2, Ppm1l, Ppp4c, Prickle1, Qki, Rab10, Reln, Rxrg, Sh3kbp1, Shank3, Slc25a12, Slc9a6, Slitrk5, Sox1, Sp9, Spp1, Svbp, Tor1a, Trappc9, Trim67, Vangl2, Vps13a, Wasf1, Xrcc6,
Zdhhc13, Zdhhc17, Zfp503, Zfp597, Zic5, Zranb1, Zswim6
